# BL825 (HLTF)

Organism: Homo sapiens
Source: Harmonizome dataset NURSA Protein Complexes
Set type: protein complex
Association: protein-protein complex associations by identification of protein in complex recovered using IP-MS
Measurement: protein complex by immuno-precipitation followed by mass spectrometry

Genes (158):
ACTB, ACTC1, ACTL6A, ANXA2, ARHGEF2, ARHGEF6, ARHGEF7, BAG2, CAPRIN1, CAPZA1, CAPZA2, CAPZB, CCAR2, CCT7, CCT8, CD2AP, CLTC, CNOT7, CTNND1, DCD, DDB1, DDX17, DDX39A, DDX5, DHX9,
DNAJA1, DONSON, DSP, ECHDC1, EEF1A1, EEF1A2, EIF4A2, ELAVL1, EML3, EML4, FOXP2, FUBP1, G3BP1, GAPDH, GIT1, GIT2, GTF2I, H2AC8, H2BC10, H4C16, HCFC1, HDAC1, HLTF, HNRNPC, HNRNPK,
HNRNPM, HNRNPU, HRNR, HSP90AA1, HSP90AB1, HSPA1B, HSPA1L, HSPA2, HSPA5, HSPA6, HSPA8, HSPA9, HSPB1, HSPD1, IQGAP1, JUP, KAT14, KAT2A, KDM1A, KIF14, KIF23, LMNA, MATR3, MBIP, MSH2,
MSH6, MTA2, MTA3, MYH9, NDRG1, NOP56, NPM1, NUCB1, NUCLEOLIN, NUDC, NUMA1, PAK1, PAK2, PARP1, PCBP1, PCBP2, PFKP, PMPCA, PMPCB, POLDIP3, PPP1CB, PUF60, RAD50, RBBP7, RBMXL1,
RFC2, RFC4, RFC5, RPA1, RPA2, RPL10A, RPL11, RPL13, RPL14, RPL3, RPL6, RPL8, RPLP0, RPS14, RPS27A, RPS3, RPS3A, RPS4Y1, RPS8, RUVBL1, RUVBL2, SEPTIN2, SEPTIN7, SEPTIN8, SEPTIN9,
SGF29, SH3KBP1, SLX9, SMARCB1, SMC3, SPDL1, TADA2A, TARDBP, TCOF1, TOP2A, TOP2B, TPR, TRIM28, TUBA1B, TUBA1C, TUBA3E, TUBA4A, TUBB, TUBB2A, TUBB3, TUBB4B, TUBB6, TUBB7P, U2AF1, UPF1,
USP10, VIM, WDR5, WRNIP1, XRCC6, YEATS2, YWHAG, ZZZ3
